Disease: telangiectasis
Species: Caenorhabditis elegans
Database: Alliance of Genome Resources disease annotations
Description: Permanent dilation of preexisting blood vessels (CAPILLARIES; ARTERIOLES; VENULES) creating small focal red lesions, most commonly in the skin or mucous membranes. It is characterized by the prominence of skin blood vessels, such as vascular spiders.
Identifier: DOID:1272
Synonyms: spider vein; spider veins; Telangiectases; telangiectasia; telangiectasias
Parent terms: is a peripheral vascular disease
Child terms with annotated genes: CREST syndrome (1); hypotrichosis-lymphedema-telangiectasia syndrome (1); hereditary hemorrhagic telangiectasia (2); ataxia telangiectasia (7); retinal telangiectasia (4)
Evidence codes: IEA electronic annotation

Associated genes (2):
- age-1 (Phosphatidylinositol 3-kinase age-1): implicated via orthology, IEA based on PIK3CA (Hsa)
- unc-112 (Protein unc-112): implicated via orthology, IEA based on FERMT1 (Hsa)

Further genes annotated to more specific terms (15):
atl-1, atm-1, crb-1, F21D5.5, hda-4, hsp-1, mre-11, mua-3, pcn-1, sma-4, sma-6, sox-4, ver-1, ver-3, ver-4
